Disease: favism
Species: Caenorhabditis elegans
Database: Alliance of Genome Resources disease annotations
Description: A glucosephosphate dehydrogenase deficiency characterized by a hemolytic reaction to consumption of broad beans.
Identifier: DOID:13628
Synonyms: Favisms; nonspherocytic hemolytic anemia due to G6PD deficiency
Parent terms: is a X-linked monogenic disease; is a congenital nonspherocytic hemolytic anemia; is a glucosephosphate dehydrogenase deficiency; is a Plant Poisoning; is a Foodborne Diseases
Evidence codes: IEA electronic annotation

Associated genes (1):
- gspd-1 (Glucose-6-phosphate 1-dehydrogenase): implicated via orthology, IEA based on G6pdx (Mmu)
